microRNA set: Fanconi Anemia Pathway
Species: Homo sapiens
Database: miEAA, miRPathDB Reactome mature

microRNAs (4):
hsa-miR-2054, hsa-miR-653-5p, hsa-miR-193b-3p, hsa-miR-6716-5p
